thyroid hormone generation
Rattus norvegicus, Gene Ontology annotations

The formation of either of the compounds secreted by the thyroid gland, mainly thyroxine and triiodothyronine. This is achieved by the iodination and joining of tyrosine molecules to form the precursor thyroglobin, proteolysis of this precursor gives rise to the thyroid hormones.

Identifier: GO:0006590
Parent terms: is a thyroid hormone metabolic process
Aspect: biological process
Evidence codes: IBA biological aspect of ancestor; IDA direct assay; IEA electronic annotation; ISO sequence orthology; ISS sequence or structural similarity; TAS traceable author statement

Genes annotated directly (16):
- Cga (glycoprotein hormones, alpha polypeptide): acts upstream of or within, ISO
- Cpq (carboxypeptidase Q): involved in, IDA PMID:22127294; IBA
- Ctsb (cathepsin B): involved in, ISO
- Ctsk (cathepsin K): involved in, ISS; ISO
- Ctsl (cathepsin L): involved in, ISO
- Dio2 (iodothyronine deiodinase 2): involved in, IDA PMID:15550511
- Duox1 (dual oxidase 1): involved in, IEA
- Duox2 (dual oxidase 2): involved in, TAS PMID:12538618; IEA
- Foxe1 (forkhead box E1): acts upstream of or within, ISO
- Med1 (mediator complex subunit 1): acts upstream of or within, ISO
- Slc16a10 (solute carrier family 16 member 10): acts upstream of or within negative effect, ISO
- Slc16a2 (solute carrier family 16 member 2): acts upstream of or within negative effect, ISO
- Slc26a7 (solute carrier family 26 member 7): involved in, ISO
- Slc5a5 (solute carrier family 5 member 5): involved in, TAS PMID:8559252; IEA
- Tg (thyroglobulin): involved in, IDA PMID:3953233; IBA; IEA; ISO
- Tpo (thyroid peroxidase): involved in, TAS PMID:15917231; IEA; IBA; ISO
